# Sideroblastic Anemia

Organism: Homo sapiens
Source: Harmonizome dataset DisGeNET Gene-Disease Associations
Set type: disease
Association: gene-disease associations curated from genetic association studies
Measurement: genetic association by data aggregation from genome-wide association and other genetic association studies

An aplastic anemia where the bone marrow produces ringed sideroblasts rather than healthy red blood cells (erythrocytes). (Human Disease Ontology, DOID_8955)

Genes (33):
TRNT1, FTMT, GATA1, SLC25A38, SOD2, GYPA, JAK2, CYP2E1, WNT1, GDF15, ALAS1, HSPA9, QRSL1, GLRX5, ALAS2, INTS1, HFE, MT-CO1, NDUFB11, CRBN, SUCLA2, WFS1, SLC19A2, YARS2, GYPE,
FXN, PUS1, ABCG2, ABCB7, LARS2, GYPB, ISCU, FANCB

Link: https://www.disgenet.org/browser/0/1/0/C0002896
